Gene list: Regulation of Long-Term Synaptic Depression (GO:1900452)
Species: Homo sapiens
Database: Enrichr library GO Biological Process 2026
Set type: genes annotated to a Gene Ontology biological process
Resource: http://www.geneontology.org/

Genes (13):
KCNB1 CBLN1 PENK ADCY8 APP GRID2 SHANK3 FMR1 ARC AGER LILRB2 LRRC7 MAPT
